Phenotype: decreased mating efficiency (part 1 of 2)
Species: Schizosaccharomyces pombe
Database: PomBase single-locus phenotype annotations
Description: A biological process phenotype in which the observed mating efficiency, as determined by counting zygotes, asci, and sometimes spores, is lower than normal.
Identifier: FYPO:0000708
Synonyms: reduced mating efficiency
Parent terms: is a cell population phenotype; is a abnormal phenotype
Child terms with annotated genes: decreased mating efficiency in h- cells (1); decreased mating efficiency during stationary phase (1); decreased mating efficiency during nitrogen starvation (2)

Genes whose perturbation gives this phenotype (596):
- eis1: eis1delta (deletion, microscopy) PMID:28410370
- apl2 (AP-1 adaptor complex beta subunit Apl2): apl2delta (deletion, high throughput nucleotide sequencing assay) PMID:23950735
- cdk11 (Cdk11-cyclinL compex kinase subunit Cdk11): cdk11delta (deletion, microscopy) PMID:28410370
- SPOM_SPCC70.04C (uncharacterized protein): npr1delta (deletion, microscopy) PMID:28410370
- mlo3 (RNA-binding protein Mlo3): mlo3delta (deletion, high throughput nucleotide sequencing assay) PMID:23950735
- imp1: imp1delta (deletion, high throughput nucleotide sequencing assay) PMID:23950735
- yaf9: yaf9delta (deletion, microscopy) PMID:28410370
- rad21 (mitotic cohesin complex non-SMC subunit Rad21): rad21-45 (amino_acid_mutation, Not assayed or wild type, Other) PMID:7254221
- gyp2: gyp2delta (deletion, microscopy) PMID:28410370
- atg6: atg6delta (deletion, microscopy) PMID:28410370; atg6delta (deletion, high throughput nucleotide sequencing assay) PMID:23950735
- vps901: vps901delta (deletion, high throughput nucleotide sequencing assay) PMID:23950735
- mss116: mss116delta (deletion, microscopy) PMID:28410370; mss116delta (deletion, high throughput nucleotide sequencing assay) PMID:23950735
- tip1: tip1delta (deletion, microscopy) PMID:28410370; tip1delta (deletion, high throughput nucleotide sequencing assay) PMID:23950735
- vps3 (GTPase regulator Vps3): vps3delta (deletion, microscopy) PMID:28410370
- moc3 (DNA-binding transcription factor Moc3): moc3delta (deletion, cell growth assay) PMID:16273369; moc3-deltaZF (partial_amino_acid_deletion, Not assayed or wild type, microscopy) PMID:16273369
- SPOM_SPAP27G11.14C: SPAP27G11.14cdelta (deletion, high throughput nucleotide sequencing assay) PMID:23950735
- msn5: msn5delta (deletion, microscopy) PMID:28410370
- igo1: igo1delta (deletion, microscopy) PMID:26776736; igo1-S64A (amino_acid_mutation, Not assayed or wild type, microscopy) PMID:26776736
- mrpl39: mrpl39delta (deletion, microscopy) PMID:28410370; mrpl39delta (deletion, high throughput nucleotide sequencing assay) PMID:23950735
- emr1: emr1delta (deletion, high throughput nucleotide sequencing assay) PMID:23950735
- atp1 (F1F0 ATP synthase subunit alpha): atp1delta (deletion, high throughput nucleotide sequencing assay) PMID:23950735
- mgr2: mgr2delta (deletion, high throughput nucleotide sequencing assay) PMID:23950735
- atp11: atp11delta (deletion, high throughput nucleotide sequencing assay) PMID:23950735
- tht2: tht2delta (deletion, microscopy) PMID:28410370
- dak2: dak2delta (deletion, microscopy) PMID:28410370
- set10: set10delta (deletion, microscopy) PMID:28410370
- lac1: lac1delta (deletion, microscopy) PMID:28410370; lac1delta (deletion, high throughput nucleotide sequencing assay) PMID:23950735
- atp15 (F0-ATPase epsilon subunit Atp15): atp15delta (deletion, high throughput nucleotide sequencing assay) PMID:23950735
- mpn1: mpn1delta (deletion, high throughput nucleotide sequencing assay) PMID:23950735
- ips1 (GIDA family tRNA uridine 5-carboxymethylaminomethyl modification enzyme): ips1delta (deletion, microscopy) PMID:28410370
- aly2: aly2delta (deletion, microscopy) PMID:28410370
- puf1: puf1delta (deletion, sexual sporulation assay) PMID:25375137
- fft2 (protein Fft2): fft2delta (deletion, microscopy) PMID:28410370
- alp16 (gamma tubulin complex GCP6 subunit Alp16): alp16delta (deletion, microscopy) PMID:28410370
- rpl3601: rpl3601delta (deletion, microscopy) PMID:28410370
- opi10: opi10delta (deletion, microscopy) PMID:28410370
- vps16: vps16delta (deletion, microscopy) PMID:28410370
- slf1: slf1delta (deletion, microscopy) PMID:28410370
- mrf1: mrf1delta (deletion, high throughput nucleotide sequencing assay) PMID:23950735
- ada1: ada1delta (deletion, high throughput nucleotide sequencing assay) PMID:23950735
- atg7: atg7delta (deletion, microscopy) PMID:28410370
- pop1: pop1delta (deletion, cell growth assay) PMID:9472077
- pfd5: pfd5delta (deletion, microscopy) PMID:11683500; bob1+ (wild_type, Overexpression, microscopy) PMID:11683500
- elp3: elp3delta (deletion, microscopy) PMID:28410370
- spo4: spo4delta (deletion, microscopy) PMID:28410370
- gcs2: gcs2delta (deletion, microscopy) PMID:28410370
- pnn1: pnn1delta (deletion, microscopy) PMID:28410370
- spo3: spo3delta (deletion, microscopy) PMID:28410370
- par1: par1delta (deletion, high throughput nucleotide sequencing assay) PMID:23950735; par1delta (deletion, Other) PMID:32361273; par1delta (deletion, microscopy) PMID:28041796
- ppe1: ppe1delta (deletion, cell growth assay) PMID:8387356
- SPOM_SPBC1271.08C: SPBC1271.08cdelta (deletion, microscopy) PMID:28410370
- the13: the13delta (deletion, microscopy) PMID:28410370
- apm3 (AP-3 adaptor complex subunit Apm3): apm3delta (deletion, microscopy) PMID:28410370
- scd2: scd2delta (deletion, high throughput nucleotide sequencing assay) PMID:23950735
- pgc1: pgc1delta (deletion, microscopy) PMID:28410370
- pof11: pof11delta (deletion, microscopy) PMID:28410370
- SPOM_SPAC1039.06: SPAC1039.06delta (deletion, microscopy) PMID:28410370
- erg4: erg4delta (deletion, microscopy) PMID:18310029
- SPOM_SPAC11D3.09: agm1delta (deletion, microscopy) PMID:28410370
- spt6: spt6delta (deletion, high throughput nucleotide sequencing assay) PMID:23950735; spt6delta (deletion, sexual sporulation assay) PMID:25375137
- dps1: dps1delta (deletion, high throughput nucleotide sequencing assay) PMID:23950735
- rpl702: rpl702delta (deletion, microscopy) PMID:28410370
- rgf1: rgf1delta (deletion, high throughput nucleotide sequencing assay) PMID:23950735
- rpb1: rpb1-S2A(r5-r29) (amino_acid_mutation, Not assayed or wild type, cell growth assay) PMID:22771993; rpb1-CTD-S2A(r1-r12)delta(r13-r29) (amino_acid_deletion_and_mutation, Not assayed or wild type, microscopy) PMID:22144909; rpb1-CTD-S2A(r5-r29)S7A(r5-r29) (amino_acid_mutation, Not assayed or wild type, cell growth assay) PMID:22771993; 1 more
- ncs1: ncs1delta (deletion, microscopy) PMID:28410370
- ecm14: ecm14delta (deletion, microscopy) PMID:28410370
- rrp1: rrp1delta (deletion, microscopy) PMID:28410370
- mug117: mug117delta (deletion, microscopy) PMID:28410370
- rpl501 (60S ribosomal protein uL18): rpl501delta (deletion, microscopy) PMID:28410370
- SPOM_SPCC126.12: SPCC126.12delta (deletion, microscopy) PMID:28410370
- ppr1: ppr1delta (deletion, high throughput nucleotide sequencing assay) PMID:23950735
- tsc2: tsc2delta (deletion, microscopy) PMID:28410370; tsc2delta (deletion, microscopy) PMID:28041796
- pcf2 (CAF assembly factor complex subunit B Pcf2): pcf2delta (deletion, microscopy) PMID:18761674
- SPOM_SPAC1039.03: SPAC1039.03delta (deletion, microscopy) PMID:28410370
- npr2: npr2delta (deletion, high throughput nucleotide sequencing assay) PMID:23950735
- ade8: ade8delta (deletion, microscopy) PMID:28410370
- smd3: smd3delta (deletion, high throughput nucleotide sequencing assay) PMID:23950735
- SPOM_SPBC17G9.12C: SPBC17G9.12cdelta (deletion, microscopy) PMID:28410370
- tps2: tps2delta (deletion, microscopy) PMID:28410370
- leu1: leu1-32 (amino_acid_mutation, Not assayed or wild type, microscopy) PMID:39705284
- bit61: bit61delta (deletion, microscopy) PMID:28410370
- ric8: ric8delta (deletion, high throughput nucleotide sequencing assay) PMID:23950735
- ctl1 (choline transmembrane transporter family protein): ctl1delta (deletion, high throughput nucleotide sequencing assay) PMID:23950735
- pst2: pst2delta (deletion, high throughput nucleotide sequencing assay) PMID:23950735
- mug93: mug93delta (deletion, microscopy) PMID:28410370
- frp2 (ferric-chelate reductase Frp2): frp2delta (deletion, microscopy) PMID:28410370
- mex67: mex67delta (deletion, sexual sporulation assay) PMID:25375137
- SPOM_SPCC320.06 (uncharacterized protein): SPCC320.06delta (deletion, microscopy) PMID:28410370
- SPOM_SPAC212.01C (uncharacterized protein): SPAC212.01cdelta (deletion, microscopy) PMID:28410370
- atg10: atg10delta (deletion, high throughput nucleotide sequencing assay) PMID:23950735
- twf1: twf1delta (deletion, microscopy) PMID:28410370
- coq3: coq3delta (deletion, high throughput nucleotide sequencing assay) PMID:23950735
- ies2: ies2delta (deletion, microscopy) PMID:28410370
- spo5: spo5delta (deletion, sexual sporulation assay) PMID:25375137
- cwh43: cwh43delta (deletion, microscopy) PMID:28410370
- med31: med31-ins (amino_acid_insertion, Not assayed or wild type, Particle size and count assay) PMID:27738016
- swi2: swi2delta (deletion, Other) PMID:18354497
- tif211: tif211-S52A (amino_acid_mutation, Not assayed or wild type, microscopy) PMID:23687372
- SPOM_SPBPB2B2.07C: SPBPB2B2.07cdelta (deletion, microscopy) PMID:28410370
- red5: red5-2 (amino_acid_mutation, Not assayed or wild type, microscopy) PMID:23658229; red5deltaC332-376 (partial_amino_acid_deletion, Not assayed or wild type, microscopy) PMID:23658229
- reb1: reb1delta (deletion, high throughput nucleotide sequencing assay) PMID:23950735; reb1delta (deletion, microscopy) PMID:21118960
- mug146: mug146delta (deletion, microscopy) PMID:28410370
- tel1: tel1delta (deletion, microscopy) PMID:28410370
- rps2502: rps2502delta (deletion, microscopy) PMID:28410370
- eaf6: eaf6delta (deletion, high throughput nucleotide sequencing assay) PMID:23950735
- erd1: erd1delta (deletion, high throughput nucleotide sequencing assay) PMID:23950735
- mtq2 (eRF1 methyltransferase Mtq2): mtq2delta (deletion, high throughput nucleotide sequencing assay) PMID:23950735
- rlc1: rlc1delta (deletion, high throughput nucleotide sequencing assay) PMID:23950735
- ubr1: ubr1delta (deletion, microscopy) PMID:28410370; ubr1delta (deletion, high throughput nucleotide sequencing assay) PMID:23950735
- SPOM_SPCC757.04: SPCC757.04delta (deletion, high throughput nucleotide sequencing assay) PMID:23950735
- cox6 (cytochrome c oxidase subunit VI): cox6delta (deletion, high throughput nucleotide sequencing assay) PMID:23950735
- vps8 (WD repeat-containing protein Vps8): vps8delta (deletion, high throughput nucleotide sequencing assay) PMID:23950735
- gto2: gto2delta (deletion, microscopy) PMID:28410370
- ria1 (GTPase Ria1): ria1delta (deletion, high throughput nucleotide sequencing assay) PMID:23950735
- nrd1: nrd1+ (wild_type, Overexpression, microscopy) PMID:9671458
- ste20: ste20delta (deletion, high throughput nucleotide sequencing assay) PMID:23950735; ste20delta (deletion, microscopy) PMID:19417002
- puf4: puf4delta (deletion, microscopy) PMID:28410370
- SPOM_SPAC24B11.07C (oxidoreductase): SPAC24B11.07cdelta (deletion, microscopy) PMID:28410370
- rad4: rad4-138 (unknown, Not assayed or wild type, Other) PMID:7254221
- SPOM_SPBC1683.02: dea3delta (deletion, microscopy) PMID:28410370
- rbd4: rbd4delta (deletion, microscopy) PMID:28410370
- rud3: rud3delta (deletion, microscopy) PMID:28410370
- elp5: elp5delta (deletion, microscopy) PMID:28410370
- pdi2: pdi2delta (deletion, microscopy) PMID:28410370
- tom70: tom70delta (deletion, microscopy) PMID:28410370; tom70delta (deletion, high throughput nucleotide sequencing assay) PMID:23950735
- gap1: gap1delta (deletion, Other) PMID:24147005; gap1+ (wild_type, Overexpression, cell growth assay) PMID:9133664; gap1+ (wild_type, Overexpression, Other) PMID:24147005
- rum1: rum1-BM1AA (amino_acid_mutation, Not assayed or wild type, Other) PMID:32361273
- rpl2801: rpl2801delta (deletion, microscopy) PMID:28410370
- ubp16: ubp16delta (deletion, microscopy) PMID:28410370
- atg11: atg11delta (deletion, microscopy) PMID:28410370; atg11delta (deletion, high throughput nucleotide sequencing assay) PMID:23950735
- wis1 (mitogen-activated protein kinase kinase Wis1): wis1-DD (amino_acid_mutation, Not assayed or wild type, cell growth assay) PMID:16550352; wis1delta (deletion, microscopy) PMID:9718372; wis1delta (deletion, cell growth assay) PMID:8557102; 4 more
- mmi1: mmi1-R351E (amino_acid_mutation, Not assayed or wild type, microscopy) PMID:28765164; mmi1delta (deletion, microscopy) PMID:28765164; mmi1-R381E (amino_acid_mutation, Not assayed or wild type, microscopy) PMID:28765164; 1 more
- tea3: tea3delta (deletion, microscopy) PMID:28410370
- gpa2: gpa2+ (wild_type, Overexpression, microscopy) PMID:1340462; gpa2-R176H (amino_acid_mutation, Not assayed or wild type, microscopy) PMID:1340462; gpa2-Q202L (amino_acid_mutation, Not assayed or wild type, microscopy) PMID:1340462; 1 more
- rgp1: rgp1delta (deletion, high throughput nucleotide sequencing assay) PMID:23950735
- bst1: bst1delta (deletion, high throughput nucleotide sequencing assay) PMID:23950735
- gsk3: gsk3delta (deletion, microscopy) PMID:28410370
- cwf19: cwf19delta (deletion, microscopy) PMID:28410370
- SPOM_SPCC70.10: SPCC70.10delta (deletion, microscopy) PMID:28410370
- atg2: atg2delta (deletion, high throughput nucleotide sequencing assay) PMID:23950735
- SPOM_SPAC30C2.08: SPAC30C2.08delta (deletion, microscopy) PMID:28410370
- gpa1: gpa1delta (deletion, high throughput nucleotide sequencing assay) PMID:23950735
- crb2: crb2delta (deletion, microscopy) PMID:28410370
- cdc73: cdc73delta (deletion, high throughput nucleotide sequencing assay) PMID:23950735
- pop2: pop2delta (deletion, high throughput nucleotide sequencing assay) PMID:23950735
- dbl1: dbl1delta (deletion, microscopy) PMID:28410370
- snx12: snx12delta (deletion, microscopy) PMID:28410370
- bdf1: bdf1delta (deletion, microscopy) PMID:28410370
- mag2: mag2delta (deletion, microscopy) PMID:28410370
- meu34 (ubiquitin-protein ligase E3 Meu34): meu34delta (deletion, microscopy) PMID:28410370
- ppr8: ppr8delta (deletion, high throughput nucleotide sequencing assay) PMID:23950735
- ubp8: ubp8delta (deletion, microscopy) PMID:28410370
- ptc4: ptc4delta (deletion, cell growth assay) PMID:10436019
- qcr9: qcr9delta (deletion, high throughput nucleotide sequencing assay) PMID:23950735
- atg22: atg22delta (deletion, microscopy) PMID:28410370
- hip4: hip4delta (deletion, microscopy) PMID:28410370
- rpt4: rpt4delta (deletion, microscopy) PMID:28410370
- SPOM_SPCC5E4.10C: saf6delta (deletion, microscopy) PMID:28410370
- gdh2: gdh2delta (deletion, microscopy) PMID:28410370
- rnh201: rnh201delta (deletion, microscopy) PMID:28410370
- rrp6: rrp6delta (deletion, microscopy) PMID:28765164
- SPOM_SPBC1539.02: SPBC1539.02delta (deletion, microscopy) PMID:28410370
- mrpl1: mrpl1delta (deletion, high throughput nucleotide sequencing assay) PMID:23950735
- nat1: nat1delta (deletion, microscopy) PMID:28410370
- dis2: dis2delta (deletion, Other) PMID:32361273
- rec6: rec6delta (deletion, microscopy) PMID:28410370
- mcs4: mcs4delta (deletion, microscopy) PMID:9383051; mcs4delta (deletion, microscopy) PMID:9450957
- ral2: ral2delta (deletion, high throughput nucleotide sequencing assay) PMID:23950735
- lsk1: lsk1delta (deletion, cell growth assay) PMID:20605454
- SPOM_SPCC777.06C: SPCC777.06cdelta (deletion, microscopy) PMID:28410370
- SPOM_SPBC17A3.05C: SPBC17A3.05cdelta (deletion, high throughput nucleotide sequencing assay) PMID:23950735
- rps101: rps101delta (deletion, microscopy) PMID:28410370
- rhp41: rhp41delta (deletion, microscopy) PMID:28410370
- SPOM_SPAC29A4.02C: SPAC29A4.02cdelta (deletion, microscopy) PMID:28410370
- cys2: cys2delta (deletion, microscopy) PMID:28410370
- atg101: atg101delta (deletion, high throughput nucleotide sequencing assay) PMID:23950735
- hhf1: hhf1delta (deletion, microscopy) PMID:28410370
- kin1: kin1delta (deletion, high throughput nucleotide sequencing assay) PMID:23950735
- qcr2: qcr2delta (deletion, microscopy) PMID:28410370; qcr2delta (deletion, high throughput nucleotide sequencing assay) PMID:23950735
- rgs1: rgs1-delta232-311 (partial_amino_acid_deletion, Not assayed or wild type, microscopy) PMID:11554925; rgs1-314-481 (partial_amino_acid_deletion, Not assayed or wild type, microscopy) PMID:11554925; rgs1-1-320 (partial_amino_acid_deletion, Not assayed or wild type, microscopy) PMID:11554925; 4 more
- ste11 (DNA-binding transcription factor Ste11): ste11-T173D,S218D (amino_acid_mutation, Not assayed or wild type, microscopy) PMID:15713656; ste11delta (deletion, microscopy) PMID:22144909; ste11-T173A,S218A (amino_acid_mutation, Not assayed or wild type, microscopy) PMID:8945514; 1 more
- pcs2: pcs2delta (deletion, microscopy) PMID:28410370
- ufd2: ufd2delta (deletion, microscopy) PMID:28410370
- pep7: pep7delta (deletion, high throughput nucleotide sequencing assay) PMID:23950735
- naa38: naa38delta (deletion, microscopy) PMID:28410370
- rga2: rga2delta (deletion, microscopy) PMID:28410370
- pek1 (MAP kinase kinase Pek1): pek1delta (deletion, cell growth assay) PMID:10591634
- csx1 (RNA-binding protein Csx1): csx1delta (deletion, sexual sporulation assay) PMID:25375137
- fub1: fub1delta (deletion, microscopy) PMID:28410370
- sfk1: sfk1delta (deletion, microscopy) PMID:28410370
- erj5: erj5delta (deletion, microscopy) PMID:28410370
- ppk30: ppk30delta (deletion, microscopy) PMID:28410370
- pos5: pos5delta (deletion, high throughput nucleotide sequencing assay) PMID:23950735
- coq6 (monooxygenase Coq6): coq6delta (deletion, high throughput nucleotide sequencing assay) PMID:23950735
- coq12: coq12delta (deletion, high throughput nucleotide sequencing assay) PMID:23950735
- vps20: vps20delta (deletion, microscopy) PMID:28410370
- byr2: byr2delta (deletion, high throughput nucleotide sequencing assay) PMID:23950735
- cbp8: cbp8delta (deletion, high throughput nucleotide sequencing assay) PMID:23950735
- sco1: sco1delta (deletion, high throughput nucleotide sequencing assay) PMID:23950735
- gyp1: gyp1delta (deletion, high throughput nucleotide sequencing assay) PMID:23950735
- SPOM_SPCC569.07: SPCC569.07delta (deletion, microscopy) PMID:28410370
- grx1: grx1delta (deletion, microscopy) PMID:28410370; grx1delta (deletion, high throughput nucleotide sequencing assay) PMID:23950735
- sec2302: sec2302delta (deletion, microscopy) PMID:28410370; sec2302delta (deletion, high throughput nucleotide sequencing assay) PMID:23950735
- ppr4: ppr4delta (deletion, high throughput nucleotide sequencing assay) PMID:23950735
- cyt1: cyt1delta (deletion, high throughput nucleotide sequencing assay) PMID:23950735
- pdb1: pdb1delta (deletion, high throughput nucleotide sequencing assay) PMID:23950735
- shk1: shk1-deltaN276 (partial_amino_acid_deletion, Not assayed or wild type, microscopy) PMID:9660818; shk1-K415R,K416R (amino_acid_mutation, Overexpression, cell growth assay) PMID:8846783; shk1delta (deletion, microscopy) PMID:9660818
- akr1: akr1delta (deletion, microscopy) PMID:28410370
- hip3: hip3delta (deletion, high throughput nucleotide sequencing assay) PMID:23950735
- srk1: srk1+ (wild_type, Overexpression, cell growth assay) PMID:12589433
- mti3: mti3delta (deletion, microscopy) PMID:28410370
- rrf1: rrf1delta (deletion, high throughput nucleotide sequencing assay) PMID:23950735
- nop52: nop52delta (deletion, microscopy) PMID:28410370
- abc1: abc1delta (deletion, microscopy) PMID:28410370
- map2 (P-factor pheromone Map2): map2delta (deletion, high throughput nucleotide sequencing assay) PMID:23950735
- SPOM_SPAC20G8.02: SPAC20G8.02delta (deletion, microscopy) PMID:28410370
- SPOM_SPAC25B8.18: SPAC25B8.18delta (deletion, microscopy) PMID:28410370
- myo1: myo1delta (deletion, high throughput nucleotide sequencing assay) PMID:23950735; myo1delta (deletion, microscopy) PMID:11260263; myo1delta (deletion, cell growth assay) PMID:16087707; 1 more
- ght6: ght6delta (deletion, microscopy) PMID:28410370
- SPOM_SPAC869.04: SPAC869.04delta (deletion, microscopy) PMID:28410370
- dot2: dot2delta (deletion, microscopy) PMID:28410370
- cbp7: cbp7delta (deletion, high throughput nucleotide sequencing assay) PMID:23950735
- aip1: aip1delta (deletion, microscopy) PMID:28410370
- srw1: srw1-MutPste9 (nucleotide_mutation, Not assayed or wild type, microscopy) PMID:21118960
- pef1: pef1delta (deletion, high throughput nucleotide sequencing assay) PMID:23950735
- atg4: atg4delta (deletion, high throughput nucleotide sequencing assay) PMID:23950735
- atg15: atg15delta (deletion, high throughput nucleotide sequencing assay) PMID:23950735
- dss1: dss1delta (deletion, high throughput nucleotide sequencing assay) PMID:23950735
- rec7: rec7delta (deletion, microscopy) PMID:28410370
- atg5: atg5delta (deletion, high throughput nucleotide sequencing assay) PMID:23950735
- atp2: atp2delta (deletion, high throughput nucleotide sequencing assay) PMID:23950735
- isp6: isp6delta (deletion, cell growth assay) PMID:16550352; isp6delta (deletion, microscopy) PMID:17295836
- SPOM_SPAC644.13C: yip4delta (deletion, microscopy) PMID:28410370
- pom1 (DYRK family cell polarity protein kinase Pom1): pom1delta (deletion, microscopy) PMID:28410370
- atg1801 (WD repeat-containing protein Atg1801): atg1801delta (deletion, high throughput nucleotide sequencing assay) PMID:23950735
- amt2: amt2delta (deletion, microscopy) PMID:28410370
- cuf1: cuf1delta (deletion, microscopy) PMID:28410370; cuf1delta (deletion, high throughput nucleotide sequencing assay) PMID:23950735
- rrp8: rrp8delta (deletion, microscopy) PMID:28410370
- cyp7: cyp7delta (deletion, microscopy) PMID:28410370
- pph3: pph3delta (deletion, high throughput nucleotide sequencing assay) PMID:23950735
- asp1 (inositol hexakisphosphate kinase/inositol pyrophosphate synthase): asp1delta (deletion, microscopy) PMID:28410370
- sty1: sty1delta (deletion, cell growth assay) PMID:8557102; sty1delta (deletion, microscopy) PMID:23687372; sty1delta (deletion, microscopy) PMID:9450957; 1 more
- SPOM_SPCC13B11.02C: SPCC13B11.02cdelta (deletion, microscopy) PMID:28410370
- swi5: swi5delta (deletion, Other) PMID:18354497
- ecl1: ecl1-AA (amino_acid_mutation, Overexpression, Other) PMID:39910760; ecl1-DD (amino_acid_mutation, Overexpression, Other) PMID:39910760; ecl1-S22D (amino_acid_mutation, Overexpression, Other) PMID:39910760
- pka1: pka1delta (deletion, cell growth assay) PMID:16550352
- SPOM_SPAC17H9.06C: SPAC17H9.06cdelta (deletion, microscopy) PMID:28410370
- atp14: atp14delta (deletion, high throughput nucleotide sequencing assay) PMID:23950735
- SPOM_SPBC215.06C: SPBC215.06cdelta (deletion, microscopy) PMID:28410370
- wsp1: wsp1::leu1+ (disruption, Not assayed or wild type, cell growth assay) PMID:11076964; wsp1delta (deletion, cell growth assay) PMID:16087707
- SPOM_SPAC27E2.03C: ola1delta (deletion, microscopy) PMID:28410370
- SPOM_SPBC8E4.05C: SPBC8E4.05cdelta (deletion, microscopy) PMID:28410370
- ste7 (meiosis specific arrestin family membrane adaptor Ste7): sms1delta (deletion, high throughput nucleotide sequencing assay) PMID:23950735; ste7-111 (unknown, Not assayed or wild type, cell growth assay) PMID:10835379
- gos1 (SNARE protein Gos1): gos1delta (deletion, microscopy) PMID:28410370
- cul3 (cullin 3): cul3delta (deletion, high throughput nucleotide sequencing assay) PMID:23950735
- SPOM_SPCC1494.08C: SPCC1494.08cdelta (deletion, microscopy) PMID:28410370
- smc6: rad18-X (unknown, Not assayed or wild type, Other) PMID:7254221
- raf1: raf1delta (deletion, high throughput nucleotide sequencing assay) PMID:23950735
- aph1: aph1delta (deletion, microscopy) PMID:28410370
- ldb1: ldb1delta (deletion, high throughput nucleotide sequencing assay) PMID:23950735
- amo1: amo1delta (deletion, high throughput nucleotide sequencing assay) PMID:23950735
- glo1: glo1delta (deletion, microscopy) PMID:28410370
- hem25: hem25delta (deletion, high throughput nucleotide sequencing assay) PMID:23950735
- pmk1: pmk1delta (deletion, cell growth assay) PMID:9135147
- cfh4: cfh4delta (deletion, microscopy) PMID:28410370
- obr1: obr1+ (wild_type, Overexpression, Other) PMID:12511578
- tcb2: tcb2delta (deletion, microscopy) PMID:28410370
- cit1: cit1delta (deletion, high throughput nucleotide sequencing assay) PMID:23950735
- caf1: caf1delta (deletion, high throughput nucleotide sequencing assay) PMID:23950735; caf1delta (deletion, sexual sporulation assay) PMID:25375137
- mmp2 (endopeptidase catalytic subunit): mmp2delta (deletion, microscopy) PMID:28410370; mmp2delta (deletion, high throughput nucleotide sequencing assay) PMID:23950735
- spa2: spa2delta (deletion, microscopy) PMID:28410370
- tnr3: tnr3-10 (unknown, cell growth assay) PMID:7499352; tnr3-5 (unknown, cell growth assay) PMID:7499352
- naa35: naa35delta (deletion, microscopy) PMID:28410370
- trx2: trx2delta (deletion, high throughput nucleotide sequencing assay) PMID:23950735
- tor1: tor1-g2 (partial_amino_acid_deletion, Not assayed or wild type, microscopy) PMID:12805221; tor1-S1834R (amino_acid_mutation, Not assayed or wild type, cell growth assay) PMID:15466417; tor1-S1834R (amino_acid_mutation, Not assayed or wild type, cell growth assay) PMID:11096119; 8 more
- ppk18: ppk18delta (deletion, microscopy) PMID:26776736
- SPOM_SPAC458.02C: SPAC458.02cdelta (deletion, microscopy) PMID:28410370
- pcr1: pcr1delta (deletion, cell growth assay) PMID:8552099; pcr1delta16-171 (partial_amino_acid_deletion, Not assayed or wild type, cell growth assay) PMID:8552099
- rps1801: rps1801delta (deletion, microscopy) PMID:28410370
- pho1 (extracellular acid phosphatase Pho1): pho1delta (deletion, microscopy) PMID:28410370
- map3: map3-F214H (amino_acid_mutation, Not assayed or wild type, microscopy) PMID:25831518; map3-F204P (amino_acid_mutation, Not assayed or wild type, microscopy) PMID:25831518; map3-F214C (amino_acid_mutation, Not assayed or wild type, microscopy) PMID:25831518; 2 more
- car1: car1delta (deletion, microscopy) PMID:28410370
- sey1: sey1delta (deletion, microscopy) PMID:28410370
- tco89 (TORC1 subunit Tco89): tco89delta (deletion, microscopy) PMID:28410370; tco89delta (deletion, microscopy) PMID:39705284
- nfu1: nfu1delta (deletion, microscopy) PMID:28410370
- SPOM_SPAC5H10.10 (NADPH dehydrogenase): SPAC5H10.10delta (deletion, microscopy) PMID:28410370
- wdr7: wdr7delta (deletion, high throughput nucleotide sequencing assay) PMID:23950735
- csr101: csr101delta (deletion, microscopy) PMID:28410370
- iec1: iec1delta (deletion, high throughput nucleotide sequencing assay) PMID:23950735; iec1delta (deletion, cell growth assay) PMID:19933844
- clr3: clr3delta (deletion, microscopy) PMID:28410370
- atg1802: atg1802delta (deletion, high throughput nucleotide sequencing assay) PMID:23950735
- cnb1: cnb1delta (deletion, high throughput nucleotide sequencing assay) PMID:23950735
- rpt6: rpt6delta (deletion, microscopy) PMID:28410370
- atg16: atg16delta (deletion, high throughput nucleotide sequencing assay) PMID:23950735
- ksg1: ksg1-208 (amino_acid_mutation, Not assayed or wild type, microscopy) PMID:12805221
- rit1: rit1delta (deletion, microscopy) PMID:28410370
